GO term: adenine phosphoribosyltransferase activity
Species: Sus scrofa
Database: Gene Ontology annotations
Description: Catalysis of the reaction: AMP + diphosphate = adenine + 5-phospho-alpha-D-ribose 1-diphosphate.
Identifier: GO:0003999
Parent terms: is a purine phosphoribosyltransferase activity
Aspect: molecular function
Evidence codes: IBA biological aspect of ancestor; IEA electronic annotation

Genes annotated directly (1):
- APRT (adenine phosphoribosyltransferase): enables, IEA; IBA
